# monoatomic cation channel activity

Organism: Canis lupus familiaris
Source: Gene Ontology annotations
Aspect: molecular function
Further genes annotated only to more specific terms: 302
Evidence codes: IBA biological aspect of ancestor; IEA electronic annotation

Enables the energy-independent facilitated diffusion of a monoatomic cation through a transmembrane aqueous pore or channel.

Genes annotated directly (2):
- PKD1L1 (polycystin 1 like 1, transient receptor potential channel interacting): contributes to, IBA | enables, IEA
- PKD2L1 (polycystin 2 like 1, transient receptor potential cation channel): contributes to, IEA | enables, IEA

Genes annotated directly: enables, IEA (35):
TRPM1 TRPC7 MCOLN3 SCN4A SCN5A SCN11A TRPC4 PKD2 TRPM5 TRPV2 ASIC3 TRPM6 NALCN GRIN2A SCN10A TRPV3 TRPC3 MCOLN2 P2RX1 SCN7A MCOLN1 SCN9A TRPM4 SCN1A TRPM2
GRIN2C TRPM7 TRPV4 SCN3A TRPM3 SCN8A TRPC6 TRPM8 A0A8I3P142 SCN2A

Genes annotated directly: enables, IBA; IEA (6):
CALHM1, CALHM3, CALHM4, CALHM5, CALHM6, UNC80

Identifier: GO:0005261
Synonyms: cation diffusion facilitator activity
Parent terms: is a monoatomic ion channel activity; is a monoatomic cation transmembrane transporter activity
Child terms with annotated genes: calcium channel activity (108); potassium channel activity (117); sodium channel activity (43); proton channel activity (60); voltage-gated monoatomic cation channel activity (131); temperature-gated cation channel activity (1); ligand-gated monoatomic cation channel activity (116); mechanosensitive monoatomic cation channel activity (7); osmolarity-sensing monoatomic cation channel activity (2)
